MP_ABNORMAL_SPERM_CONNECTING_PIECE_MORPHOLOGY
Mus musculus, MSigDB 2026.2.Mm, Mammalian Phenotype Ontology

any structural anomaly in the segment of the sperm flagellum that attaches to the implantation fossa of the nucleus in the sperm head; from the remnant of the centriole at this point, the axoneme extends throughout the length of the flagellum

Exact source: MP:0009830

Members (21):
Ccdc159, Cep78, Septin12, Dnah2, Ccdc188, Neurl1a, Tent5c, Sun5, Agfg1, Ttc21a, Sypl1, Cfap65, Pfn4, Cep131, Actl7b, Pmfbp1, Pfn3, Spata6, Spag4, Ccdc42, Fyn
